QL.a(WBbt:0007274)
Caenorhabditis elegans, WormEnrichr library Anatomic Associations WormBase 2018

Set type: genes associated with an anatomical structure

Genes (13):
- ani-1 (Anillin-like protein 1)
- lin-32 (Protein lin-32)
- mom-5 (Protein mom-5)
- mig-2 (Ras-related C3 botulinum toxin substrate 1;Signal recognition particle protein)
- cor-1 (Coronin-like protein cor-1)
- toe-2 (Target of ERK kinase mpk-1)
- cam-1 (Tyrosine-protein kinase receptor cam-1)
- pig-1 (Maternal embryonic leucine zipper kinase)
- pry-1 (Axin-like protein pry-1)
- unc-40 (Netrin receptor unc-40)
- mab-5 (Homeobox protein mab-5)
- egl-46 (Transcription factor egl-46)
- ceh-20 (Homeobox protein ceh-20)
